RNA polymerase II transcription regulatory region sequence-specific DNA binding (GO:0000977)
Gallus gallus, miEAA, GO Annotations indirect mature

microRNAs (1):
- gga-miR-1a-3p
